Organism: Homo sapiens
Source: ChEA3 tissue library, all tissues
Content: genes co-expressed with the factor in samples of this tissue

Co-expressed genes (300):
WDR74, PLCG2, PTCH2, SACK1A, BLTP3A, PPEF2, NRSN1, TAF1D, MICA, H2AC21, H4C5, TMEM107, H2AC20, DNM1P47, H2BC11, BIRC6, RP11-225N10.3, H4C2, H2BC5, H2BC18, EIF4A1, H2AC8, MACF1, H2AC7, GLRX5,
H2AC4, H2BC17, H3C1, RNF169, H2BC13, H3C2, SMG1, ZNF638, H2AC12, ERCC6, AC067940.1, H4C4, H2BC4, EIF4A2, CSKMT, PLLP, H3C7, H2BC7, H4C16, MAPK9, CDC5L, SIAE, H4C1, SMG1P1, H4C11,
TTI2, RIMBP3, BLOC1S6, WASH5P, H4C14, H2BC10, MARCKSL1P1, ZBED6, HECTD4, FAM241A, H2AC19, RNY4P13, SMG1P3, RASEF, AP000769.1, LPP, TEX101, H3C15, H3C14, MAGED4, ATXN3, NUFIP2, BLTP1, ATP9B, H2AC11,
RBM15, PCNX1, NFAT5, DMXL1, WDFY3, H2AC15, MGA, VPS13D, H1-4, H3C13, RLIM, PANK3, RANBP2, KIAA1328, H1-2, H2BC15, H2AC13, H1-3, MORC4, B4GALNT2, FSIP2, EML2, H2BC21, MED13L, HES7,
ZNF460, HERC1, UBR4, CCDC125, MYO10, ALMS1, HAPSTR1, NEDD4, ZBTB37, JMJD1C, AGO2, FARP2, POLR2J3, NDUFS7, TAOK1, CFLAR, ELOA3P, CRYBG3, FRK, RPAP2, RP11-38O23.4, H2AC17, H2BC3, SULT1B1, SMG1P7,
RP11-124L9.2, NOTCH2NLA, CTC1, ARHGEF12, MED13, TMEM14EP, VPS13C, SMCHD1, H3C8, C12orf57, ZNF75A, RREB1, AFF4, RELL1, NBAS, WDPCP, TMEM45A, H3C6, ITPR2, USP34, RIMBP3C, KYNU, CPLANE1, PTAR1, TAS2R30,
SACS, SUMO1P1, ASCC3, SLED1, MYH11, MDN1, SFT2D2, H3C10, CEP350, PFN1P2, SYNE2, H1-5, MIPOL1, FTO, UTRN, MAVS, RP1-34B20.21, SP3, NF1, ACOT11, AKAP13, LRBA, DPP9, ARID1B, AHCTF1,
H3C11, VPS13B, TRIO, KMT2C, HIPK3, H4C13, ASB3, ZNF407, USP24, H4C8, SCAND3, NR2C2, CHD2, CFAP54, BACH1, H2AC18, UST, YY1AP1, HUWE1, DPY19L2P2, SMAD2, REV3L, ADCY9, RNF150, DMXL2,
SMAD4, CYB5R4, PPP1R12B, POTEI, PHB2, DST, MICAL3, ANKLE2, H2BC12L, ATP11B, RP1-229K20.5, LRRC37A4P, H2AC14, TRIP12, SPTBN1, H2BC14, DBP, HLA-V, DDX6, H2BC12, NSD1, HERC2, UBR5, STARD9, AVL9,
RPTOR, TNPO1, H2AC25, KMT2D, FRY, FAT4, TASOR2, PKD1P1, TLX2, ZMYM2, RP11-437B10.1, CLIP1, RIC1, RP11-958N24.1, URB1, ELK4, ARIH1, RP11-1023L17.1, LIFR, CEP192, CLN5, ATP8B4, SLK, DDX17, ODF2L,
AGO3, RALGAPA1, MTND5P24, WTIP, SNX13, DYRK1A, CHD6, TCF20, TIGD1, AC096921.2, REL, RP5-972B16.2, AL023806.1, VPS13A, ANO7, MYO9A, THADA, MYCBP2, ERBIN, PHC3, ZNF704, MAP3K2, RP11-354K4.1, KRT8P46, ASTN2,
DOCK5, DNAJC10, UPK1B, ADAMTSL3, SPATA20P1, FRYL, HLA-DQA1, KLK4, TMEM212, RICTOR, LRRC37A15P, RTEL1P1, BMS1P22, DENND4C, CICP14, SLC5A3, NUMA1, H4C6, BORCS8, AMOTL1, NOTCH2, USF1, SZT2, H3C12, MTRNR2L11

Transcription factor: ZNF354B (zinc finger protein 354B)
